neutrophil clearance
Canis lupus familiaris, Gene Ontology annotations

The selective elimination of senescent neutrophils from the body by autoregulatory mechanisms.

Identifier: GO:0097350
Parent terms: is a apoptotic cell clearance; part of neutrophil homeostasis
Aspect: biological process
Evidence codes: IEA electronic annotation; ISS sequence or structural similarity

Genes annotated directly (3):
- XKR8 (XK related 8): involved in, IEA
- HMGB1 (high mobility group box 1): involved in, ISS; IEA
- ANXA1 (annexin A1): involved in, IEA
